Pachyonychia Congenita 1
Rattus norvegicus, Rat Genome Database disease ontology annotations

Identifier: DOID:9008242
Synonyms: Jadassohn-Lewandowski Syndrome (Pc-1); Jadassohn-Lewandowsky Syndrome; pachyonychia congenita, Jadassohn-Lewandowsky type; Pachyonychia Congenita Tarda, Type 1; Pachyonychia Congenita Type 1; PC1
Parent terms: is a pachyonychia congenita
Evidence codes: ISO sequence orthology

Genes annotated directly (1):
- Krt16 (keratin 16): ISO from OMIM; ISO from ClinVar PMID:22336941
